# multicellular organismal response to stress

Organism: Caenorhabditis elegans
Source: Gene Ontology annotations
Aspect: biological process
Evidence codes: IDA direct assay

Any process that results in a change in state or activity of a multicellular organism (in terms of movement, secretion, enzyme production, gene expression, etc.) as a result of a stimulus indicating the organism is under stress. The stress is usually, but not necessarily, exogenous (e.g. temperature, humidity, ionizing radiation).

Genes annotated directly (1):
- pcm-1 (Protein-L-isoaspartate O-methyltransferase): involved in, IDA PMID:7662659

Identifier: GO:0033555
Parent terms: is a response to stress; is a multicellular organismal process
